monoclonal gammopathy of uncertain significance
Rattus norvegicus, Rat Genome Database disease ontology annotations

A blood protein disease that is characterized by the presence of an abnormal protein called monoclonal protein in the blood.

Identifier: DOID:7442
Synonyms: benign monoclonal gammopathies; benign monoclonal gammopathy; MGUS; monoclonal gammopathy of undetermined significance
Parent terms: is a plasma cell neoplasm; is a Paraproteinemias; is a Hypergammaglobulinemia
Child terms with annotated genes: Schnitzler syndrome (2)
Evidence codes: ISO sequence orthology; ISS sequence or structural similarity

Genes annotated directly (3):
- Ctla4 (cytotoxic T-lymphocyte-associated protein 4): susceptibility, ISO PMID:11167807
- Myd88 (MYD88, innate immune signal transduction adaptor): ISS from MouseDO
- Nefh (neurofilament heavy chain): ISO PMID:12536221

Further genes annotated to more specific terms (2):
Il1a, Il1rn
